Organism: Rattus norvegicus
Source: SMPDB, Enrichment Map gene sets
Note: members projected from human orthologs

Genes (19):
Abcb1a, Bad, Bcl2l1, Cbl, Cdkn1b, Crk, Crkl, Gab2, Grb2, Jak2, Mdm2, Mtor, Myc, Pik3r1, Skp2, Slc22a1, Sos1, Stat5a, Tp53

Pathway: Imatinib Inhibition of BCR-ABL
Identifier: SMP0031694
